MP_WIDE_STERNUM
Mus musculus, MSigDB 2026.2.Mm, Mammalian Phenotype Ontology

an increase in the width of the long flat bone of the chest that articulates with the clavicle and first seven rib pairs

Exact source: MP:0012279

Members (5):
Chuk Dchs1 Fat4 Fgfr3 Pdgfra
